leukotriene signaling pathway
Sus scrofa, Gene Ontology annotations

A G protein-coupled receptor signaling pathway initiated by leukotriene binding to its receptor on the surface of a target cell, and ending with the regulation of a downstream cellular process.

Identifier: GO:0061737
Parent terms: is a G protein-coupled receptor signaling pathway
Aspect: biological process
Evidence codes: IEA electronic annotation

Genes annotated directly: involved in, IEA (5):
- CYSLTR1 (cysteinyl leukotriene receptor 1)
- CYSLTR2 (cysteinyl leukotriene receptor 2)
- LTB4R (leukotriene B4 receptor)
- LTB4R2 (leukotriene B4 receptor 2)
- RGS1 (regulator of G protein signaling 1)
